L-glutamine biosynthetic process
Danio rerio, Gene Ontology annotations

The chemical reactions and pathways resulting in the formation of L-glutamine.

Identifier: GO:1901704
Synonyms: L-glutamine anabolism; L-glutamine biosynthesis; L-glutamine formation; L-glutamine synthesis
Parent terms: is a L-glutamine metabolic process; is a glutamate family amino acid biosynthetic process
Aspect: biological process
Evidence codes: IEA electronic annotation

Genes annotated directly (1):
- glulc (glutamate-ammonia ligase (glutamine synthase) c): involved in, IEA
